GO term: calcidiol binding
Species: Bos taurus
Database: Gene Ontology annotations
Description: Binding to calcidiol.
Identifier: GO:1902118
Synonyms: 25(OH)D3 binding; 25-hydroxycholecalciferol binding; 25-hydroxyvitamin D3 binding; 25OHD3 binding; calcifediol binding
Parent terms: is a D3 vitamins binding
Aspect: molecular function
Evidence codes: IEA electronic annotation

Genes annotated directly (1):
- GC (GC vitamin D binding protein): enables, IEA
